# PMC2976306__F7

Organism: Homo sapiens
Source: Harmonizome dataset PFOCR Pathway Figure Associations 2024
Set type: pathway
Association: protein-pathway associations extracted from figures in published literature
Measurement: association by literature curation

Changes in gene expression in central carbon metabolism (A) and ergosterol synthesis (B) (Pathway Figure Optical Character Recognition, )

Genes (11):
- ENO2 (enolase 2)
- ERG (ETS transcription factor ERG)
- ENO1 (enolase 1)
- GPD1 (glycerol-3-phosphate dehydrogenase 1)
- IDH1 (isocitrate dehydrogenase (NADP(+)) 1)
- GLG1 (golgi glycoprotein 1)
- ACO1 (aconitase 1)
- PGK1 (phosphoglycerate kinase 1)
- MDH2 (malate dehydrogenase 2)
- GPD2 (glycerol-3-phosphate dehydrogenase 2)
- PES1 (pescadillo ribosomal biogenesis factor 1)

Study: PMC2976306
Link: https://pfocr.wikipathways.org/figures/PMC2976306__F7.html
